Organism: Homo sapiens
Source: Harmonizome dataset GO Cellular Component Annotations 2023
Set type: cellular component
Association: gene-cellular component associations from curated gene annotations
Measurement: association by literature curation

Genes (12):
PAXIP1, UTY, WDR5, ASH2L, KMT2D, KDM6B, KDM6A, RBBP5, KMT2C, PAGR1, NCOA6, DPY30

Gene set: MLL3/4 complex
A protein complex that can methylate lysine-4 of histone H3, and which contains either of the protein subunits MLL3 or MLL4 in mammals, or equivalent in other species. (Gene Ontology, GO_0044666)
Link: http://amigo.geneontology.org/amigo/term/GO:0044666
